Organism: Homo sapiens
Source: miEAA, GO Annotations indirect mature

microRNAs (77):
- hsa-miR-1207-5p
- hsa-miR-1228-3p
- hsa-miR-125a-3p
- hsa-miR-1273h-5p
- hsa-miR-1468-3p
- hsa-miR-149-3p
- hsa-miR-150-5p
- hsa-miR-19a-3p
- hsa-miR-19b-3p
- hsa-miR-2116-3p
- hsa-miR-23a-5p
- hsa-miR-23b-5p
- hsa-miR-30b-3p
- hsa-miR-3150b-3p
- hsa-miR-335-5p
- hsa-miR-3681-5p
- hsa-miR-3689a-3p
- hsa-miR-3689b-3p
- hsa-miR-3689c
- hsa-miR-3689d
- hsa-miR-3691-5p
- hsa-miR-3714
- hsa-miR-378a-5p
- hsa-miR-3934-5p
- hsa-miR-4433b-3p
- hsa-miR-4632-3p
- hsa-miR-4685-5p
- hsa-miR-4689
- hsa-miR-4698
- hsa-miR-4710
- hsa-miR-4713-5p
- hsa-miR-4722-5p
- hsa-miR-4728-5p
- hsa-miR-4736
- hsa-miR-4747-5p
- hsa-miR-4763-3p
- hsa-miR-4764-5p
- hsa-miR-4784
- hsa-miR-5196-5p
- hsa-miR-532-3p
- hsa-miR-548aj-5p
- hsa-miR-548aw
- hsa-miR-548f-5p
- hsa-miR-548g-5p
- hsa-miR-548x-5p
- hsa-miR-6134
- hsa-miR-640
- hsa-miR-6747-3p
- hsa-miR-6779-5p
- hsa-miR-6780a-5p
- hsa-miR-6785-5p
- hsa-miR-6790-3p
- hsa-miR-6799-5p
- hsa-miR-6808-5p
- hsa-miR-6815-5p
- hsa-miR-6821-3p
- hsa-miR-6837-5p
- hsa-miR-6843-3p
- hsa-miR-6848-3p
- hsa-miR-6849-5p
- hsa-miR-6851-5p
- hsa-miR-6858-5p
- hsa-miR-6865-5p
- hsa-miR-6871-5p
- hsa-miR-6879-5p
- hsa-miR-6883-5p
- hsa-miR-6886-5p
- hsa-miR-6893-5p
- hsa-miR-7106-5p
- hsa-miR-7113-5p
- hsa-miR-7150
- hsa-miR-764
- hsa-miR-765
- hsa-miR-7854-3p
- hsa-miR-873-5p
- hsa-miR-940
- hsa-miR-9500

microRNA set: metanephros morphogenesis (GO:0003338)
